# double-strand break repair via homologous recombination

Organism: Canis lupus familiaris
Source: Gene Ontology annotations
Aspect: biological process
Evidence codes: IBA biological aspect of ancestor; IEA electronic annotation; ISS sequence or structural similarity

The error-free repair of a double-strand break in DNA in which the broken DNA molecule is repaired using homologous sequences. A strand in the broken DNA searches for a homologous region in an intact chromosome to serve as the template for DNA synthesis. The restoration of two intact DNA molecules results in the exchange, reciprocal or nonreciprocal, of genetic material between the intact DNA molecule and the broken DNA molecule.

Genes annotated directly (2):
- PPP4C (protein phosphatase 4 catalytic subunit): involved in, IBA
- RAD51 (RAD51 recombinase): involved in, IEA; ISS

Genes annotated directly: involved in, IBA; IEA (30):
FBH1, SLX1A, RECQL5, HELLS, REV3L, MEIOB, A0A8I3Q3D9, SMC5, RECQL, NABP2, MRE11, SWSAP1, MCM9, NSMCE1, BLM, WRN, GEN1, BRCA1, AUNIP, TONSL, EXD2, ZSWIM7, ANKLE1, A0A8I3NBB6, SWI5,
NABP1, RPA3, RECQL4, ERCC4, RAD54B

Genes annotated directly: involved in, IEA (47):
- HUS1 (HUS1 checkpoint clamp component)
- RAD54L (RAD54 like)
- RBBP8 (RB binding protein 8, endonuclease)
- MMS22L (MMS22 like, DNA repair protein)
- KAT5 (lysine acetyltransferase 5)
- ZMYND8 (zinc finger MYND-type containing 8)
- RAD51D (RAD51 paralog D)
- XRCC3 (X-ray repair cross complementing 3)
- MCM8 (minichromosome maintenance 8 homologous recombination repair factor)
- NSMCE2 (NSE2 (MMS21) homolog, SMC5-SMC6 complex SUMO ligase)
- SPIDR (scaffold protein involved in DNA repair)
- NUCKS1 (nuclear casein kinase and cyclin dependent kinase substrate 1)
- ASTE1 (asteroid homolog 1)
- NBN (nibrin)
- LOC119877459 (checkpoint protein HUS1)
- SEM1 (SEM1 26S proteasome subunit)
- TOP3A (DNA topoisomerase III alpha)
- YY1 (YY1 transcription factor)
- RNF169 (ring finger protein 169)
- RAD50 (RAD50 double strand break repair protein)
- INTS3 (integrator complex subunit 3)
- INO80 (INO80 complex ATPase subunit)
- BRD9 (bromodomain containing 9)
- AP5Z1 (adaptor related protein complex 5 subunit zeta 1)
- DMC1 (DNA meiotic recombinase 1)
- SLX4 (SLX4 structure-specific endonuclease subunit)
- TOPBP1 (DNA topoisomerase II binding protein 1)
- INIP (INTS3 and NABP interacting protein)
- WDR48 (WD repeat domain 48)
- RNF138 (ring finger protein 138)
- RPA2 (replication protein A2)
- PSMD14 (proteasome 26S subunit, non-ATPase 14)
- RAD51AP1 (RAD51 associated protein 1)
- ATM (ATM serine/threonine kinase)
- MBTD1 (mbt domain containing 1)
- HTATSF1 (HIV-1 Tat specific factor 1)
- SAMHD1 (SAM and HD domain containing deoxynucleoside triphosphate triphosphohydrolase 1)
- POLL (DNA polymerase lambda)
- RMI2 (RecQ mediated genome instability 2)
- RFWD3 (ring finger and WD repeat domain 3)
- POLN (DNA polymerase nu)
- AP5S1 (adaptor related protein complex 5 subunit sigma 1)
- SMC6 (structural maintenance of chromosomes 6)
- ZFYVE26 (zinc finger FYVE-type containing 26)
- CHD4 (chromodomain helicase DNA binding protein 4)
- RAD51C (RAD51 paralog C)
- PALB2 (partner and localizer of BRCA2)

Genes annotated directly: involved in, IEA; IBA (4):
RAD52 RAD51B XRCC2 SFR1

Further genes annotated to more specific terms (19):
CDC45, CDC7, FANCB, FANCM, GINS2, GINS4, HELQ, MCM2, MCM3, MCM4, MCM5, MCM6, MCM7, MCMDC2, MUS81, NIPBL, POLQ, RAD21, RAD21L1

Identifier: GO:0000724
Synonyms: HDR; homologous recombinational repair; homology-directed repair; HRR; Rad51-dependent recombinational repair; Rhp51-dependent recombinational repair
Parent terms: is a recombinational repair; is a double-strand break repair
Child terms with annotated genes: double-strand break repair via break-induced replication (12); double-strand break repair via synthesis-dependent strand annealing (10); replication-born double-strand break repair via sister chromatid exchange (4)
